Pathway: nuclear factor kappa B signaling pathway
Species: Rattus norvegicus
Database: Rat Genome Database Pathway Ontology annotations
Description: NF-kB signaling plays an essential role in the mammalian immune system. The classical/canonical pathway, downstream but not exclusively of tumor necrosis factor/receptor 1 signaling, is regarded as a paradigm of NF-kB signaling. The classical and the non-classical pathway downstream of a subset of Tnf receptor superfamily, share similar sets of core components, albeit in distinct ways. Collectively they regulate the expression of a vast array of genes.
Identifier: PW:0000499
Parent terms: is a transcription factor mediated signaling pathway; is a signaling pathway pertinent to immunity; is a transcription pathway via transcription factor mediated signaling
Evidence codes: IMP mutant phenotype; ISO sequence orthology

Genes annotated directly (24):
- Nfkbib (NFKB inhibitor beta): ISO PMID:18267068
- Rbx1 (ring-box 1): ISO PMID:21135871
- Nfkb2 (nuclear factor kappa B subunit 2): ISO from PID; ISO PMID:18267068
- Map3k14 (mitogen-activated protein kinase kinase kinase 14): ISO from PID; ISO PMID:18267068
- Tab1 (TGF-beta activated kinase 1/MAP3K7 binding protein 1): ISO PMID:21135871
- Rel (REL proto-oncogene, NF-kB subunit): ISO from PID; ISO PMID:18267068
- Cul1 (cullin 1): ISO PMID:21135871
- Chuk (component of inhibitor of nuclear factor kappa B kinase complex): ISO from PID; ISO PMID:18267068
- Nfkb1 (nuclear factor kappa B subunit 1): ISO from PID; ISO PMID:18267068; ISO PMID:23975431
- Btrc (beta-transducin repeat containing E3 ubiquitin protein ligase): ISO PMID:21135871
- Tab3 (TGF-beta activated kinase 1 (MAP3K7) binding protein 3): ISO PMID:21135871
- Rela (RELA proto-oncogene, NF-kB subunit): ISO from PID; ISO PMID:18267068
- Rbck1 (RANBP2-type and C3HC4-type zinc finger containing 1): ISO PMID:23085193
- Skp1 (S-phase kinase-associated protein 1): ISO PMID:21135871
- Map3k7 (mitogen activated protein kinase kinase kinase 7): ISO PMID:21135871; ISO PMID:30854566
- Ikbkb (inhibitor of nuclear factor kappa B kinase subunit beta): ISO from PID; ISO PMID:18267068
- Ikbkg (inhibitor of nuclear factor kappa B kinase regulatory subunit gamma): ISO from PID; ISO PMID:18267068
- Irf1 (interferon regulatory factor 1): IMP PMID:15141302
- Nfkbie (NFKB inhibitor epsilon): ISO PMID:18267068
- Tab2 (TGF-beta activated kinase 1/MAP3K7 binding protein 2): ISO PMID:21135871
- Sharpin (SHANK-associated RH domain interactor): ISO PMID:23085193
- Cyld (CYLD lysine 63 deubiquitinase): ISO from PID; ISO PMID:21119682; ISO PMID:23312890
- Nfkbia (NFKB inhibitor alpha): ISO from PID; ISO PMID:18267068
- Rnf31 (ring finger protein 31): ISO PMID:23085193

Genes annotated directly: ISO from PID (28):
Ripk2 Lck Tnfrsf1a Malt1 Syk Bcl3 Pik3ca Xpo1 Src Erc1 Tnfaip3 Sspo Csnk2a1 Csnk2b Csnk2a2 Tnf Pik3r1 Ran Arrb2 Atm Relb Traf6 Birc2 Nod2 Bcl10
Ube2d3 Prkca Mapk14
